KW-2449
Homo sapiens, Probes & Drugs

Targets (283):
- AAK1: biochemical pActivity 6.91
- ABL1: inhibitor; biochemical pActivity 7.85
- ABL2: biochemical pActivity 6.6
- ACVR1: biochemical pActivity 6.85
- ACVR2A: biochemical pActivity 6.5
- ACVR2B: biochemical pActivity 6.16
- ALK: biochemical pActivity 6.18
- ANKK1: biochemical pActivity 7.09
- AURKA: inhibitor; biochemical pActivity 7.32; drug target
- AURKB: inhibitor; biochemical pActivity 7.32
- AURKC: biochemical pActivity 7.23
- AXL: biochemical pActivity 6.75
- BCR (BCR activator of RhoGEF and GTPase): biochemical pActivity 5.89
- BLK: biochemical pActivity 5.46
- BMP2K: biochemical pActivity 7.68
- BMPR1A: biochemical pActivity 5.72
- BMPR1B: biochemical pActivity 6.92
- BMPR2 (bone morphogenetic protein receptor type 2): biochemical pActivity 6.43
- BMX: biochemical pActivity 5.72
- BRSK1 (BR serine/threonine kinase 1): biochemical pActivity 5.72
- BRSK2: biochemical pActivity 5.92
- BTK: biochemical pActivity 6.0
- CAMK1: biochemical pActivity 5.85
- CAMK1D: biochemical pActivity 6.28
- CAMK1G: biochemical pActivity 5.68
- CAMK2A: biochemical pActivity 5.4
- CAMKK1: biochemical pActivity 6.68
- CAMKK2: biochemical pActivity 5.98
- CDC42BPG: biochemical pActivity 5.68
- CDK14: biochemical pActivity 6.06
- CDK15 (cyclin dependent kinase 15): biochemical pActivity 5.58
- CDK16 (cyclin dependent kinase 16): biochemical pActivity 6.08
- CDK17: biochemical pActivity 5.72
- CDK4: biochemical pActivity 6.12
- CDK7: biochemical pActivity 6.1
- CDKL2: biochemical pActivity 5.85
- CDPK1: biochemical pActivity 5.62
- CHEK1: biochemical pActivity 5.96
- CHEK2: biochemical pActivity 7.02
- CHUK (component of inhibitor of nuclear factor kappa B kinase complex): biochemical pActivity 6.75
- CILK1: biochemical pActivity 5.66
- CIT: biochemical pActivity 6.19
- CLK1: biochemical pActivity 6.41
- CLK2 (CDC like kinase 2): biochemical pActivity 6.28
- CLK3: biochemical pActivity 5.21
- CLK4: biochemical pActivity 7.31
- CSF1R: biochemical pActivity 6.92
- CSK: biochemical pActivity 5.36
- CSNK1A1: biochemical pActivity 5.92
- CSNK1D: biochemical pActivity 5.64
- CSNK1E: biochemical pActivity 6.2
- CSNK1G1: biochemical pActivity 5.7
- CSNK1G2: biochemical pActivity 6.24
- CSNK1G3: biochemical pActivity 5.74
- CSNK2A1: biochemical pActivity 5.92
- CSNK2A2: biochemical pActivity 6.46
- DAPK1: biochemical pActivity 6.44
- DAPK2: biochemical pActivity 5.75
- DAPK3: biochemical pActivity 6.51
- DCLK1: biochemical pActivity 5.7
- DCLK3: biochemical pActivity 7.07
- DDR1: biochemical pActivity 5.5
- DDR2: biochemical pActivity 5.68
- DLK1: biochemical pActivity 7.17
- DMPK: biochemical pActivity 5.42
- DSTYK: biochemical pActivity 6.18
- DYRK1A: biochemical pActivity 6.15
- DYRK1B: biochemical pActivity 6.03
- DYRK2: biochemical pActivity 6.41
- EGFR: biochemical pActivity 5.57
- EIF2AK2: biochemical pActivity 5.44
- EIF2AK4: biochemical pActivity 6.48
- EPHA1: biochemical pActivity 6.82
- EPHA2: biochemical pActivity 5.82
- EPHA3: biochemical pActivity 6.09
- EPHA6: biochemical pActivity 5.82
- EPHA7: biochemical pActivity 6.41
- EPHB1: biochemical pActivity 5.6
- EPHB4: biochemical pActivity 5.54
- EPHB6: biochemical pActivity 6.89
- ERCC2: biochemical pActivity 5.5
- ERN1 (endoplasmic reticulum to nucleus signaling 1): biochemical pActivity 5.46
- FER: biochemical pActivity 5.96
- FES: biochemical pActivity 6.12
- FGFR1: biochemical pActivity 5.96
- FGFR2: biochemical pActivity 6.07
- FGFR3 (fibroblast growth factor receptor 3): biochemical pActivity 6.24
- FGFR4: biochemical pActivity 5.64
- FGR: biochemical pActivity 6.36
- FLT1: biochemical pActivity 7.14
- FLT3: inhibitor; covalent; biochemical pActivity 8.0; cellular pActivity 8.0
- FLT4: biochemical pActivity 5.89
- FRK: biochemical pActivity 5.68
- FYN: biochemical pActivity 6.18
- GAK (cyclin G associated kinase): biochemical pActivity 6.58
- GRK4: biochemical pActivity 7.15
- GRK7: biochemical pActivity 5.3
- HCK: biochemical pActivity 5.37
- HDAC6: biochemical pActivity 5.64
- HIPK1: biochemical pActivity 6.37
- HIPK2: biochemical pActivity 6.52
- HIPK3 (homeodomain interacting protein kinase 3): biochemical pActivity 6.24
- HIPK4: biochemical pActivity 6.0
- HUNK: biochemical pActivity 6.34
- IGF1R: biochemical pActivity 5.85
- IKBKB: biochemical pActivity 6.37
- IKBKE: biochemical pActivity 6.02
- INSR: biochemical pActivity 6.0
- INSRR: biochemical pActivity 6.38
- IRAK1: biochemical pActivity 7.32
- IRAK3: biochemical pActivity 6.21
- IRAK4: biochemical pActivity 6.17
- ITK: biochemical pActivity 6.62
- JAK1: biochemical pActivity 5.92
- JAK2: biochemical pActivity 7.12
- JAK3: biochemical pActivity 7.41
- KDR: biochemical pActivity 6.92
- KIT: biochemical pActivity 7.2
- LATS1: biochemical pActivity 5.3
- LATS2: biochemical pActivity 5.82
- LCK: biochemical pActivity 5.92
- LRRK2: biochemical pActivity 6.9
- LTK: biochemical pActivity 6.04
- LYN: biochemical pActivity 5.51
- MAP2K1: biochemical pActivity 6.28
- MAP2K2: biochemical pActivity 6.07
- MAP2K3: biochemical pActivity 6.82
- MAP2K4: biochemical pActivity 6.6
- MAP2K5: biochemical pActivity 6.92
- MAP2K6: biochemical pActivity 6.09
- MAP3K1: biochemical pActivity 5.67
- MAP3K10: biochemical pActivity 5.82
- MAP3K11: biochemical pActivity 6.64
- MAP3K12: biochemical pActivity 7.17
- MAP3K13: biochemical pActivity 6.3
- MAP3K19: biochemical pActivity 8.28
- MAP3K2: biochemical pActivity 7.14
- MAP3K20: biochemical pActivity 6.24
- MAP3K3: biochemical pActivity 6.92
- MAP3K4: biochemical pActivity 5.8
- MAP3K7: biochemical pActivity 7.44
- MAP3K9: biochemical pActivity 6.19
- MAP4K1: biochemical pActivity 6.52
- MAP4K2: biochemical pActivity 7.01
- MAP4K3: biochemical pActivity 6.32
- MAP4K4: biochemical pActivity 7.16
- MAP4K5: biochemical pActivity 6.14
- MAPK10: biochemical pActivity 7.29
- MAPK11: biochemical pActivity 5.85
- MAPK15: biochemical pActivity 5.96
- MAPK6: biochemical pActivity 5.26
- MAPK7: biochemical pActivity 5.57
- MAPK8: biochemical pActivity 5.96
- MAPK9: biochemical pActivity 6.17
- MAPKAPK5 (MAPK activated protein kinase 5): biochemical pActivity 5.92
- MARK1: biochemical pActivity 6.51
- MARK2: biochemical pActivity 6.02
- MARK3: biochemical pActivity 5.86
- MARK4 (microtubule affinity regulating kinase 4): biochemical pActivity 6.91
- MATK: biochemical pActivity 5.52
- MELK: biochemical pActivity 6.23
- MERTK: biochemical pActivity 6.12
- MET: biochemical pActivity 6.68
- MINK1: biochemical pActivity 7.6
- MKNK2: biochemical pActivity 5.92
- MST1R: biochemical pActivity 6.09
- MUSK: biochemical pActivity 6.7
- MYLK: biochemical pActivity 6.13
- MYLK2: biochemical pActivity 7.28
- MYLK3: biochemical pActivity 8.37
- MYLK4: biochemical pActivity 6.77
- MYO3A: biochemical pActivity 6.13
- MYO3B: biochemical pActivity 5.22
- NEK1 (NIMA related kinase 1): biochemical pActivity 5.51
- NEK2: biochemical pActivity 5.28
- NEK3 (NIMA related kinase 3): biochemical pActivity 6.0
- NEK4: biochemical pActivity 5.96
- NEK5: biochemical pActivity 5.64
- NEK6: biochemical pActivity 6.92
- NEK7: biochemical pActivity 6.68
- NEK9: biochemical pActivity 6.28
- NIM1K: biochemical pActivity 5.96
- NQO2: biochemical pActivity 5.44
- NTRK1 (neurotrophic receptor tyrosine kinase 1): biochemical pActivity 6.57
- NTRK2: biochemical pActivity 6.85
- NTRK3: biochemical pActivity 6.6
- NUAK2: biochemical pActivity 7.27
- OLA1: biochemical pActivity 8.52
- OXSR1: biochemical pActivity 5.77
- PAK1 (p21 (RAC1) activated kinase 1): biochemical pActivity 5.68
- PAK2: biochemical pActivity 6.98
- PAK3: biochemical pActivity 6.34
- PAK4: biochemical pActivity 5.82
- PAK5: biochemical pActivity 6.41
- PAK6: biochemical pActivity 5.89
- PDGFRA: biochemical pActivity 6.89
- PDGFRB: biochemical pActivity 6.64
- PDPK1: biochemical pActivity 6.19
- PHKG1: biochemical pActivity 6.68
- PHKG2: biochemical pActivity 6.16
- PIP4K2B: biochemical pActivity 7.03
- PIP5K1A: biochemical pActivity 7.29
- PKN1: biochemical pActivity 6.24
- PKN2: biochemical pActivity 6.06
- PKNB: biochemical pActivity 6.62
- PLK4: biochemical pActivity 7.28
- PRKAA1 (protein kinase AMP-activated catalytic subunit alpha 1): biochemical pActivity 6.37
- PRKAA2 (protein kinase AMP-activated catalytic subunit alpha 2): biochemical pActivity 6.36
- PRKD1: biochemical pActivity 5.92
- PRKD2: biochemical pActivity 5.74
- PRKD3: biochemical pActivity 5.86
- PRKG1: biochemical pActivity 5.6
- PRKG2: biochemical pActivity 6.1
- PRKX: biochemical pActivity 5.92
- PRP4K: biochemical pActivity 6.57
- PTK2: biochemical pActivity 5.68
- PTK2B: biochemical pActivity 6.12
- REP: biochemical pActivity 5.44
- RET: biochemical pActivity 7.08
- RIOK1: biochemical pActivity 7.33
- RIOK2: biochemical pActivity 5.3
- RIOK3: biochemical pActivity 7.21
- RIPK1: biochemical pActivity 7.1
- RIPK2: biochemical pActivity 5.43
- RIPK4: biochemical pActivity 6.89
- ROCK1: biochemical pActivity 6.52
- ROCK2: biochemical pActivity 6.6
- RPS6KA1: biochemical pActivity 5.47
- RPS6KA2: biochemical pActivity 5.66
- RPS6KA3: biochemical pActivity 6.55
- RPS6KA4: biochemical pActivity 5.81
- RPS6KA5: biochemical pActivity 5.72
- RPS6KA6 (ribosomal protein S6 kinase A6): biochemical pActivity 6.36
- RPS6KB1: biochemical pActivity 6.51
- SBK1: biochemical pActivity 6.24
- SBK3: biochemical pActivity 6.64
- SGK3 (serum/glucocorticoid regulated kinase family member 3): biochemical pActivity 7.02
- SIK1: biochemical pActivity 6.17
- SIK2: biochemical pActivity 6.07
- SIK3: biochemical pActivity 5.64
- SLK: biochemical pActivity 6.72
- SRC: biochemical pActivity 5.55
- SRMS: biochemical pActivity 5.57
- SRPK1: biochemical pActivity 7.26
- SRPK2: biochemical pActivity 7.82
- SRPK3: biochemical pActivity 6.7
- STK10: biochemical pActivity 6.76
- STK11 (serine/threonine kinase 11): biochemical pActivity 6.62
- STK16: biochemical pActivity 6.8
- STK17A (serine/threonine kinase 17a): biochemical pActivity 8.54
- STK17B: biochemical pActivity 8.32
- STK24: biochemical pActivity 5.96
- STK25: biochemical pActivity 5.37
- STK26 (serine/threonine kinase 26): biochemical pActivity 5.96
- STK32A: biochemical pActivity 5.36
- STK33 (serine/threonine kinase 33): biochemical pActivity 6.85
- STK35: biochemical pActivity 6.2
- STK38: biochemical pActivity 6.41
- STK38L (serine/threonine kinase 38 like): biochemical pActivity 5.96
- STK39: biochemical pActivity 6.05
- STK4: biochemical pActivity 6.25
- SYK: biochemical pActivity 6.17
- TAOK1: biochemical pActivity 5.75
- TAOK3 (TAO kinase 3): biochemical pActivity 6.0
- TBK1: biochemical pActivity 6.3
- TEK: biochemical pActivity 5.96
- TIE1: biochemical pActivity 6.52
- TLK1: biochemical pActivity 5.57
- TLK2: biochemical pActivity 5.75
- TNIK (TRAF2 and NCK interacting kinase): biochemical pActivity 7.04
- TNK1 (tyrosine kinase non receptor 1): biochemical pActivity 6.24
- TNK2: biochemical pActivity 5.8
- TSSK1B: biochemical pActivity 5.64
- TTK: biochemical pActivity 6.96
- TXK: biochemical pActivity 6.24
- TYK2: biochemical pActivity 6.54
- ULK1: biochemical pActivity 6.42
- ULK2: biochemical pActivity 6.89
- ULK3: biochemical pActivity 6.45
- WEE1: biochemical pActivity 5.55
- WEE2: biochemical pActivity 5.33
- YES1: biochemical pActivity 7.75
- ZAP70: biochemical pActivity 6.03
